Sargocentron spiniferum: curated Gene Ontology annotations
Source: UniProt-GOA
Evidence codes: ISS sequence or structural similarity

11-cis retinal binding (molecular function, GO:0005502)
- rho (Rhodopsin): enables, ISS

G protein-coupled photoreceptor activity (molecular function, GO:0008020)
- rho: enables, ISS

G protein-coupled opsin signaling pathway (biological process, GO:0016056)
- rho: involved in, ISS

absorption of visible light (biological process, GO:0016038)
- rho: involved in, ISS

transducin-mediated opsin signaling pathway (biological process, GO:0141190)
- rho: involved in, ISS

membrane (cellular component, GO:0016020)
- rho: located in, ISS

photoreceptor disc membrane (cellular component, GO:0097381)
- rho: located in, ISS

plasma membrane (cellular component, GO:0005886)
- rho: located in, ISS
